PMC4404314-pcbi.1004161.s004.docx-0-SREBF1 SREBF1
Homo sapiens, Enrichr library Rummagene transcription factors

Study: PMC4404314
Set type: gene sets mined from supplementary tables of open-access papers
Resource: https://rummagene.com/

Genes (12):
- NFE2L1 (NFE2 like bZIP transcription factor 1)
- AHR (aryl hydrocarbon receptor)
- CEBPA (CCAAT enhancer binding protein alpha)
- SRF (serum response factor)
- MYB (MYB proto-oncogene, transcription factor)
- TCF3 (transcription factor 3)
- HOXA5 (homeobox A5)
- PBX1 (PBX homeobox 1)
- MAF (MAF bZIP transcription factor)
- SP1 (Sp1 transcription factor)
- GABPA (GA binding protein transcription factor subunit alpha)
- HIF1A (hypoxia inducible factor 1 subunit alpha)
